Organism: Mus musculus
Source: Enrichr library MGI Mammalian Phenotype Level 4 2024
Set type: genes associated with a phenotype
Resource: http://www.informatics.jax.org/

Genes (14):
- Acd (adrenocortical dysplasia)
- Aldh2 (aldehyde dehydrogenase 2, mitochondrial)
- Drd2 (dopamine receptor D2)
- Gna11 (guanine nucleotide binding protein, alpha 11)
- Gnaq (guanine nucleotide binding protein, alpha q polypeptide)
- Grm1 (glutamate receptor, metabotropic 1)
- Kit (Kit proto-oncogene receptor tyrosine kinase)
- Kitl (kit ligand)
- Krt1 (keratin 1)
- Krt9 (keratin 9)
- Mc1r (melanocortin 1 receptor)
- Pot1a (protection of telomeres 1A)
- Prkdc (protein kinase, DNA activated, catalytic polypeptide)
- Rpl27a (ribosomal protein L27A)

Gene set: Hyperpigmentation MP:0001188
